cellularization cleavage furrow
Canis lupus familiaris, Gene Ontology annotations

A plasma membrane invagination at the site of separation of a multi-nucleate cell or syncytium into individual cells.

Identifier: GO:0110070
Parent terms: is a plasma membrane region
Aspect: cellular component
Evidence codes: IBA biological aspect of ancestor; IEA electronic annotation

Genes annotated directly (1):
- KLHDC8B (kelch domain containing 8B): is active in, IBA | located in, IEA
